Lipoidosis
Homo sapiens, DisGeNET, all sources

UMLS: C0023794
Class: Disease or Syndrome

Score 0.3 or more (19):
SERPINA3, ASAH1, ASNS, AP1S1, FABP1, HPN, LSS, PPARG, SCD, SLC2A3, TAGLN, NR0B2, FADS2, DEPP1, NUPR1, WIPI1, FNDC4, GDPD3, INHBE

Score 0.1 to 0.3 (2):
SREBF1 SREBF2

Score below 0.1, mostly text-mined (23):
- CYP27A1 (cytochrome P450 family 27 subfamily A member 1)
- NPC1 (NPC intracellular cholesterol transporter 1)
- ABCA1 (ATP binding cassette subfamily A member 1)
- PLIN2 (perilipin 2)
- CHIT1 (chitinase 1)
- COX8A (cytochrome c oxidase subunit 8A)
- CPOX (coproporphyrinogen oxidase)
- GALC (galactosylceramidase)
- GBA1 (glucosylceramidase beta 1)
- LPL (lipoprotein lipase)
- PPARD (peroxisome proliferator activated receptor delta)
- PEX2 (peroxisomal biogenesis factor 2)
- SFTPD (surfactant protein D)
- VIM (vimentin)
- RAB11A (RAB11A, member RAS oncogene family)
- RAB9A (RAB9A, member RAS oncogene family)
- COX5A (cytochrome c oxidase subunit 5A)
- MACROH2A1 (macroH2A.1 histone)
- ABCG1 (ATP binding cassette subfamily G member 1)
- NPC2 (NPC intracellular cholesterol transporter 2)
- FGF21 (fibroblast growth factor 21)
- MIGA2 (mitoguardin 2)
- DOK7 (docking protein 7)
